Organism: Homo sapiens
Source: Enrichr library Jensen TISSUES
Set type: genes or proteins expressed in a tissue or cell type
Resource: http://tissues.jensenlab.org/

Genes (13):
- AR (androgen receptor)
- SLC25A18 (solute carrier family 25 member 18)
- GJA1 (gap junction protein alpha 1)
- TJP1 (tight junction protein 1)
- ZNF474 (zinc finger protein 474)
- FSHR (follicle stimulating hormone receptor)
- TPM3 (tropomyosin 3)
- USP26 (ubiquitin specific peptidase 26)
- CLDN5 (claudin 5)
- PGAM4 (phosphoglycerate mutase family member 4)
- PSPC1 (paraspeckle component 1)
- CLU (clusterin)
- TF (transferrin)

Gene list: Sertoli_cell_line
